# L-ascorbic acid transmembrane transport

Organism: Macaca mulatta
Source: Gene Ontology annotations
Aspect: biological process
Evidence codes: IBA biological aspect of ancestor; IEA electronic annotation

The process in which L-ascorbic acid is transported across a lipid bilayer, from one side of a membrane to the other. L-ascorbate, (2R)-2-[(1S)-1,2-dihydroxyethyl]-4-hydroxy-5-oxo-2,5-dihydrofuran-3-olate, is vitamin C and has co-factor and anti-oxidant activities in many species.

Genes annotated directly (2):
- SLC23A2 (solute carrier family 23 member 2): involved in, IBA; IEA
- SLC23A1 (solute carrier family 23 member 1): involved in, IBA; IEA

Identifier: GO:0015882
Synonyms: L-ascorbate transport; vitamin C transport
Parent terms: is a monosaccharide transmembrane transport; is a vitamin transmembrane transport; is a carboxylic acid transmembrane transport
